# normal growth on phleomycin

Organism: Schizosaccharomyces pombe
Source: PomBase single-locus phenotype annotations

A phenotype in which vegetative cell population growth is normal (i.e. indistinguishable from wild type) in a medium containing phleomycin.

Genes whose perturbation gives this phenotype (11):
- pmt3 (small ubiquitin-like modifier pmt3): pmt3-KallR (amino_acid_mutation, Not assayed or wild type, cell growth assay) PMID:41330900
- tsn1 (translin): tsn1delta (deletion, cell growth assay) PMID:18062930
- pku70 (Ku domain protein Pku70): pku70delta (deletion, cell growth assay) PMID:17671430
- htb1 (histone H2B Htb1): htb1-F69L (amino_acid_mutation, Not assayed or wild type, cell growth assay) PMID:38718864; htb1-P102L (amino_acid_mutation, Not assayed or wild type, cell growth assay) PMID:38718864; htb1-E75Q (amino_acid_mutation, Not assayed or wild type, cell growth assay) PMID:38718864; 10 more
- ubp8 (SAGA complex ubiquitin Ubp8): ubp8delta (deletion, cell growth assay) PMID:38718864
- ctp1 (CtIP family endonuclease): ctp1-T89A (amino_acid_mutation, Not assayed or wild type, cell growth assay) PMID:19804756; ctp1-T79A (amino_acid_mutation, Not assayed or wild type, cell growth assay) PMID:19804756; ctp1-R273A (amino_acid_mutation, Not assayed or wild type, cell growth assay) PMID:25580577; 3 more
- sgf11 (SAGA complex deubiquitinating submodule subunit Sgf11): sgf11-R85A (amino_acid_mutation, Not assayed or wild type, cell growth assay) PMID:38718864; sgf11delta (deletion, cell growth assay) PMID:38718864
- nbs1 (Mre11 complex BRCT domain subunit Nbs1): nbs1-K45A (amino_acid_mutation, Not assayed or wild type, cell growth assay) PMID:19804756; nbs1-K76A (amino_acid_mutation, Not assayed or wild type, cell growth assay) PMID:19804756; ctp1:nbs1-FHA/BRCT1-delta (fusion_or_chimera, Not assayed or wild type, cell growth assay) PMID:19804756
- hob3 (BAR adaptor protein Hob3): hob3delta (deletion, cell growth assay) PMID:12569356
- dsk1 (SR protein-specific kinase Dsk1): dsk1delta (deletion, cell growth assay) PMID:39789818
- tfx1 (translin family protein): tfx1delta (deletion, cell growth assay) PMID:18062930

Identifier: FYPO:0003183
Synonyms: normal cell population growth in presence of phleomycin; normal cell population growth on phleomycin; normal vegetative cell population growth on phleomycin
Parent terms: is a normal vegetative cell population growth
